Organism: Caenorhabditis elegans
Source: Alliance of Genome Resources disease annotations
Evidence codes: IEA electronic annotation

Associated genes (1):
- B0035.15 (uncharacterized protein): implicated via orthology, IEA based on NDUFAF4 (Hsa), NdufAF4 (Dme)

Disease: nuclear type mitochondrial complex I deficiency 15
A nuclear type mitochondrial complex I deficiency that has material basis in homozygous or compound heterozygous mutation in the NDUFAF4 gene on chromosome 6q16.1.
Identifier: DOID:0112077
Synonyms: MC1DN15; NDUFAF4-related condition
Parent terms: is a autosomal recessive disease; is a nuclear type mitochondrial complex I deficiency
